GO term: other organism cell membrane
Species: Gallus gallus
Database: Gene Ontology annotations
Description: The cell membrane of a secondary organism with which the first organism is interacting.
Identifier: GO:0044218
Parent terms: is a other organism part
Aspect: cellular component
Evidence codes: IEA electronic annotation

Genes annotated directly: is active in, IEA (4):
C6 C8B C8A C8G
